# gastrulation

Organism: Caenorhabditis elegans
Source: Gene Ontology annotations
Aspect: biological process
Evidence codes: IBA biological aspect of ancestor; IGI genetic interaction; IMP mutant phenotype

A complex and coordinated series of cellular movements that occurs at the end of cleavage during embryonic development of most animals. The details of gastrulation vary from species to species, but usually result in the formation of the three primary germ layers, ectoderm, mesoderm and endoderm.

Genes annotated directly (19):
- sdz-6 (SKN-1 Dependent Zygotic transcript): involved in, IMP PMID:21527776
- arx-2 (Actin-related protein 2): involved in, IMP PMID:19889970
- sdz-27 (SKN-1 Dependent Zygotic transcript): involved in, IMP PMID:21527776
- ptp-3 (Tyrosine-protein phosphatase Lar-like;protein-tyrosine-phosphatase): involved in, IMP PMID:11959824
- par-6 (Partitioning defective protein 6): involved in, IMP PMID:13129846
- mom-5 (Protein mom-5): involved in, IGI with end-3 PMID:21527776; IMP PMID:21527776
- ama-1 (DNA-directed RNA polymerase II subunit RPB1): involved in, IMP PMID:8812143
- let-858 (Pre-mRNA-splicing factor CWC22 homolog): involved in, IMP PMID:9136012
- apy-1 (Apyrase apy-1): involved in, IMP PMID:21527776
- par-3 (PDZ domain-containing protein;Partitioning defective protein 3): involved in, IMP PMID:13129846
- ced-10 (Ras-related protein ced-10): involved in, IMP PMID:16204220
- arx-1 (Actin-related protein 3): involved in, IMP PMID:19889970
- ugt-23 (UDP-glucuronosyltransferase): involved in, IMP PMID:21527776
- gad-2 (G_PROTEIN_RECEP_F1_2 domain-containing protein): involved in, IMP PMID:21527776
- vet-6 (Very Early Transcript): involved in, IMP PMID:21527776
- sdz-28 (BTB domain-containing protein): involved in, IMP PMID:21527776
- hmr-1 (Cadherin-related hmr-1): involved in, IGI with ced-5 PMID:21527776
- end-3 (GATA-type domain-containing protein): involved in, IGI with mom-5 PMID:21527776; IMP PMID:21527776
- sdz-31 (SKN-1 Dependent Zygotic transcript): involved in, IMP PMID:21527776; IBA

Further genes annotated to more specific terms (38):
mig-14, mom-2, sem-4, mrck-1, let-381, efn-4, src-1, skn-1, tbx-35, drag-1, tap-1, mig-5, dsh-2, sem-2, med-2, ceh-34, unc-62, hmp-1, lin-59, fozi-1, gad-1, med-1, end-1, pal-1, ceh-51,
sys-1, hmp-2, eya-1, mom-1, apr-1, pop-1, wrm-1, lit-1, hlh-8, elt-7, pie-1, mom-4, ceh-20

Identifier: GO:0007369
Parent terms: is a embryonic morphogenesis
Child terms with annotated genes: formation of primary germ layer (35); epithelial cell morphogenesis involved in gastrulation (2); cell migration involved in gastrulation (5)
